Gene list: 16140930-Table1b
Species: Homo sapiens
Database: Harmonizome dataset GeneSigDB Published Gene Signatures
Study: PMID:16140930
Link: http://genesigdb.org/genesigdb/signaturedetail.jsp?signatureId=16140930-Table1b
Set type: PubMedID
Association: gene-PubMedID associations by PubMedID of publication reporting gene signature
Measurement: association by data aggregation

Genes (8):
CD19 IL10RA BLK FCGR2B CD79B CD79A CD37 ASH1L
